PMC11732233-mmc1.pdf-228-SIM2_SIM2
Homo sapiens, Harmonizome dataset Rummagene Transcription Factor Associations 2026

Study: PMC11732233
Set type: transcription factor
Association: gene-transcription factor associations from automated text-mining of biomedical literature
Measurement: association by text-mining

Genes (39):
AHCYL1, APC, ATP2B3, BCHE, COMMD4, CSNK1A1, DAZAP2, DCAF11, DENND2A, GAD2, GCLM, GGA1, GNB5, GPNMB, GPR85, GRHPR, KLK1, LLPH, MAP3K3, NISCH, NXF1, P4HTM, PIAS3, PIEZO2, POU6F2,
RAB2A, RAB6B, RNASE2, SH3GLB2, SLC25A1, TAF10, TFF2, TMEM45A, TNFRSF17, UBE2C, UBXN4, UQCRB, VAPB, ZNF544
